Curated Gene Ontology annotations of one organism
Evidence codes: ISS sequence or structural similarity

negative regulation of myoblast proliferation (biological process, GO:2000818)
- C5IUP2 (Growth/differentiation factor 8): involved in, ISS

negative regulation of satellite cell differentiation (biological process, GO:1902725)
- C5IUP2: involved in, ISS

negative regulation of skeletal muscle satellite cell proliferation (biological process, GO:1902723)
- C5IUP2: involved in, ISS

Organism: Nyctereutes procyonoides procyonoides
